# NEURODEGENERATION AND SEIZURES DUE TO COPPER TRANSPORT DEFECT

Organism: Rattus norvegicus
Source: Rat Genome Database disease ontology annotations
Evidence codes: ISO sequence orthology

This disease is an autosomal recessive disorder of copper transport characterized by hypotonia, global developmental delay, seizures, and rapid brain atrophy.

Genes annotated directly (1):
- Slc31a1 (solute carrier family 31 member 1): ISO from ClinVar; ISO from OMIM

Identifier: DOID:9008349
Synonyms: NSCT
Parent terms: is a neurodegenerative disease; is a epilepsy
